kinetochore assembly
Homo sapiens, Harmonizome dataset GO Biological Process Annotations 2023

The aggregation, arrangement and bonding together of a set of components to form the kinetochore, a multisubunit complex that is located at the centromeric region of DNA and provides an attachment point for the spindle microtubules. (Gene Ontology, GO_0051382)

Link: http://amigo.geneontology.org/amigo/term/GO_0051382
Set type: biological process
Association: gene-biological process associations from curated gene annotations
Measurement: association by literature curation

Genes (10):
- CENPA (centromere protein A)
- CENPC (centromere protein C)
- CENPE (centromere protein E)
- CENPF (centromere protein F)
- CENPT (centromere protein T)
- CENPW (centromere protein W)
- DLGAP5 (DLG associated protein 5)
- KNTC1 (kinetochore associated 1)
- MIS12 (MIS12 kinetochore complex component)
- NPC1 (NPC intracellular cholesterol transporter 1)
